foscarnet
Homo sapiens, DSigDB

Evidence: approved drug, PubChem bioassay activity

Targets (1):
- CA1 (carbonic anhydrase 1)
